HCMV Infection R-HSA-9609646
Homo sapiens, Enrichr library Reactome 2022

Set type: genes taking part in a curated pathway
Resource: https://reactome.org/download-data

Genes (121):
- NDC1 (NDC1 transmembrane nucleoporin)
- H3C13 (H3 clustered histone 13)
- AAAS (aladin WD repeat nucleoporin)
- RRM1 (ribonucleotide reductase catalytic subunit M1)
- CBX1 (chromobox 1)
- NFKB1 (nuclear factor kappa B subunit 1)
- NUP155 (nucleoporin 155)
- EZH2 (enhancer of zeste 2 polycomb repressive complex 2 subunit)
- UBAP1 (ubiquitin associated protein 1)
- H2BC21 (H2B clustered histone 21)
- VPS37C (VPS37C subunit of ESCRT-I)
- SNF8 (SNF8 subunit of ESCRT-II)
- RBBP7 (RB binding protein 7, chromatin remodeling factor)
- DUT (deoxyuridine triphosphatase)
- SEH1L (SEH1 like nucleoporin)
- DYNLL1 (dynein light chain LC8-type 1)
- DYNC1I2 (dynein cytoplasmic 1 intermediate chain 2)
- H2BC5 (H2B clustered histone 5)
- H2BC26 (H2B clustered histone 26)
- NCOR2 (nuclear receptor corepressor 2)
- SUZ12 (SUZ12 polycomb repressive complex 2 subunit)
- PCSK2 (proprotein convertase subtilisin/kexin type 2)
- H2AC14 (H2A clustered histone 14)
- HSD17B4 (hydroxysteroid 17-beta dehydrogenase 4)
- VPS37B (VPS37B subunit of ESCRT-I)
- MVB12A (multivesicular body subunit 12A)
- VPS37A (VPS37A subunit of ESCRT-I)
- NUP188 (nucleoporin 188)
- H2BC3 (H2B clustered histone 3)
- TRIM28 (tripartite motif containing 28)
- NUP205 (nucleoporin 205)
- NUP93 (nucleoporin 93)
- PML (PML nuclear body scaffold)
- TARBP1 (tRNA guanosine 2 -O-methyltransferase TARBP1)
- TPR (translocated promoter region, nuclear basket protein)
- UCN3 (urocortin 3)
- HDAC3 (histone deacetylase 3)
- CD46 (CD46 molecule)
- CHMP2B (charged multivesicular body protein 2B)
- CHMP4B (charged multivesicular body protein 4B)
- H4C15 (H4 clustered histone 15)
- H2AC20 (H2A clustered histone 20)
- H2BC14 (H2B clustered histone 14)
- CHMP4C (charged multivesicular body protein 4C)
- RNF103-CHMP3 (RNF103-CHMP3 readthrough)
- VPS4A (vacuolar protein sorting 4 homolog A)
- DYNC1H1 (dynein cytoplasmic 1 heavy chain 1)
- DYNLL2 (dynein light chain LC8-type 2)
- NUP50 (nucleoporin 50)
- PCSK1 (proprotein convertase subtilisin/kexin type 1)
- CHMP7 (charged multivesicular body protein 7)
- NUP35 (nucleoporin 35)
- H2BC1 (H2B clustered histone 1)
- TSG101 (tumor susceptibility 101)
- NUP37 (nucleoporin 37)
- NUP62 (nucleoporin 62)
- SEC13 (SEC13 homolog, nuclear pore and COPII component)
- H2AC6 (H2A clustered histone 6)
- H2AC25 (H2A clustered histone 25)
- RBBP4 (RB binding protein 4, chromatin remodeling factor)
- H3C7 (H3 clustered histone 7)
- H2AC1 (H2A clustered histone 1)
- H2AC21 (H2A clustered histone 21)
- DYNC1LI1 (dynein cytoplasmic 1 light intermediate chain 1)
- H2BC12 (H2B clustered histone 12)
- H2BC9 (H2B clustered histone 9)
- NUP42 (nucleoporin 42)
- POM121C (POM121 transmembrane nucleoporin C)
- TBL1X (transducin beta like 1 X-linked)
- NUP58 (nucleoporin 58)
- EGFR (epidermal growth factor receptor)
- ITGB1 (integrin subunit beta 1)
- H2BC13 (H2B clustered histone 13)
- USH2A (usherin)
- NUP85 (nucleoporin 85)
- CHMP1A (charged multivesicular body protein 1A)
- NUP210 (nucleoporin 210)
- VPS28 (VPS28 subunit of ESCRT-I)
- NUP43 (nucleoporin 43)
- DYNC1LI2 (dynein cytoplasmic 1 light intermediate chain 2)
- CHMP6 (charged multivesicular body protein 6)
- CREB1 (cAMP responsive element binding protein 1)
- EED (embryonic ectoderm development)
- VPS25 (vacuolar protein sorting 25 homolog)
- CHMP2A (charged multivesicular body protein 2A)
- TXN2 (thioredoxin 2)
- RANBP2 (RAN binding protein 2)
- VPS37D (VPS37D subunit of ESCRT-I)
- NUP153 (nucleoporin 153)
- H2BC18 (H2B clustered histone 18)
- NUP160 (nucleoporin 160)
- H2AC19 (H2A clustered histone 19)
- RNASE1 (ribonuclease A family member 1, pancreatic)
- H2AC11 (H2A clustered histone 11)
- H2AC4 (H2A clustered histone 4)
- NUP88 (nucleoporin 88)
- KCNH8 (potassium voltage-gated channel subfamily H member 8)
- HNRNPK (heterogeneous nuclear ribonucleoprotein K)
- NCOR1 (nuclear receptor corepressor 1)
- DAXX (death domain associated protein)
- NUP214 (nucleoporin 214)
- RNASE7 (ribonuclease A family member 7)
- TRMU (tRNA mitochondrial 2-thiouridylase)
- VPS36 (vacuolar protein sorting 36 homolog)
- GPS2 (G protein pathway suppressor 2)
- TBL1XR1 (TBL1X/Y related 1)
- NUP107 (nucleoporin 107)
- H2AC12 (H2A clustered histone 12)
- H2BC4 (H2B clustered histone 4)
- NUP54 (nucleoporin 54)
- POM121 (POM121 transmembrane nucleoporin)
- CEBPD (CCAAT enhancer binding protein delta)
- NUP133 (nucleoporin 133)
- H2BC17 (H2B clustered histone 17)
- DYNC1I1 (dynein cytoplasmic 1 intermediate chain 1)
- H2BC11 (H2B clustered histone 11)
- H2AC7 (H2A clustered histone 7)
- NUP98 (nucleoporin 98 and 96 precursor)
- IRS1 (insulin receptor substrate 1)
- H2BC15 (H2B clustered histone 15)
- MVB12B (multivesicular body subunit 12B)
